Organism: Xenopus tropicalis
Source: Gene Ontology annotations
Aspect: molecular function
Evidence codes: IBA biological aspect of ancestor; IEA electronic annotation

Genes annotated directly (4):
- kcnq3: enables, IEA
- ano6 (anoctamin 6): enables, IBA
- tmem37 (transmembrane protein 37): enables, IEA
- kcnq2 (potassium channel, voltage gated KQT-like subfamily Q, member 2): enables, IEA

Further genes annotated to more specific terms (152):
kcnb1, cacna1i, hvcn1, cacnb4, kcnk16, LOC116411739, kcnt2l, cacna1b, kcnk4, kcng3, kcnk3, clcnka, clcn3, vdac2, kcns3, cnga2, kcna4, kcnk6, tmem87b, kcnk12, kcns2, kcna2, kcnj3, cacng7, kcnj16,
grin3b, kcnj4, kcnq1, gpr89b, kcnd3, clcn5, kcnh3, hcn2, kcnk9, tmc4, LOC100492237, kcnh8, clcn2, cacng2, LOC100491227, lrrc52, kcnt1, kcnv1, kcnj10, LOC116410223, kcnc4, kcnk10, cacna1f, cacng4, cachd1,
grin3a, kcng2, cacna2d2, LOC100489771, hcn4, kcnb2, kcnj9, kcnh5, LOC101731658, grin2b, kcnk1, kcnj5, kcnq5, cacnb2, cacnb1, vdac3, kcnj8, clcn6, LOC100494007, kcnh4, cnga4, kcnab3, kcnj2, kcnk15, kcnj20,
kcna5, kcng1, kcns1, kcnh1, kcnj1, pkd2, kcnk5, kcnj11, cacng5, cacna2d3, snap25, hcn1, LOC100495085, LOC100497714, kcnf1, cacnb3, kcnd1, kcnc1, cacng1, tmc2l, grin2d, kcne4, kcna1, grin1, kcng4,
kcnh6, cacna2d1, vdac1, kcnab1, kcne3, clcn4, cacna1s, kcnj13, kcnj6, cacna1g, kcne1, LOC108644721, tmc1, dedd2, cnga3, cacng8, kcnk18, LOC100492899, grin2a, kcne2, XB5727110, clcnkb, kcnd2, kcnv2, cacna2d4,
kcnk7, kcna6, cacng3, kcnj12, clcn1, kcna10, kcnq4, LOC116412401, LOC100492908, cacna1e, kcnab2, kcnj14, kcnc2, rhbdf1, kcnj22, kcnh2, elf2, kcnj15, kcnt2, cacna1a, kcna7, kcnh7, cacna1c, kcna3, grin2c,
kcnk2, cacna1h

GO term: voltage-gated monoatomic ion channel activity
Enables the transmembrane transfer of an ion by a voltage-gated channel. An ion is an atom or group of atoms carrying an electric charge by virtue of having gained or lost one or more electrons. A voltage-gated channel is a channel whose open state is dependent on the voltage across the membrane in which it is embedded.
Identifier: GO:0005244
Synonyms: voltage gated ion channel activity; voltage-dependent ion channel activity
Parent terms: is a monoatomic ion channel activity; is a voltage-gated channel activity
Child terms with annotated genes: NMDA glutamate receptor activity (8); voltage-gated monoatomic anion channel activity (16); voltage-gated monoatomic cation channel activity (130); voltage-gated monoatomic ion channel activity involved in regulation of postsynaptic membrane potential (1)
